negative regulation of G2/M transition of mitotic cell cycle (GO:0010972)
Mus musculus, miEAA, GO Annotations indirect mature

microRNAs (22):
- mmu-let-7b-5p
- mmu-miR-124-3p
- mmu-miR-1843a-5p
- mmu-miR-1b-5p
- mmu-miR-297a-5p
- mmu-miR-297b-3p
- mmu-miR-329-3p
- mmu-miR-362-3p
- mmu-miR-425-5p
- mmu-miR-466a-3p
- mmu-miR-466b-3p
- mmu-miR-466c-3p
- mmu-miR-466d-3p
- mmu-miR-466e-3p
- mmu-miR-466f-3p
- mmu-miR-466i-3p
- mmu-miR-466m-3p
- mmu-miR-466n-3p
- mmu-miR-466o-3p
- mmu-miR-466p-3p
- mmu-miR-467g
- mmu-miR-669m-3p
